OVOL3 (ovo like zinc finger 3)
Homo sapiens, ChEA3 tissue library, circulatory

Content: genes co-expressed with the factor in samples of this tissue

Co-expressed genes (300):
OVOL2, HUS1B, ENO1, CRYBG2, TGM4, KREMEN2, NCAPH2, PROC, MAD2L2, RHEBL1, CYC1, UQCRC1, CDRT15P10, NCOR1P1, VSTM1, S100A2, KIF2C, BRSK2, UBE2S, CDT1, TK1, ACTR5, SNRPB, PDZK1IP1, RUVBL2,
ALYREF, TOMM40, KCTD14, H2AB2, C1QL1, RP11-659G9.1, SMIM45, CATSPERZ, LSR, KRT8, PRSS22, LARGE2, CSPG5, CD70, PIMREG, IGFL1, MYBL2, ADGRB1, MNX1, RP11-501C14.7, BOP1, TRIM7, RP11-746P2.3, SPDEF, NBEAP3,
HOXD11, PRR5-ARHGAP8, CITED4, DUSP9, GRB7, UBE2C, RTN4R, HSD17B10, UGT2B7, LRTM2, INSM2, FBXO2, NUP85, RECQL4, NOTUM, SUV39H1, TMEM52, PKMYT1, C1QL4, GALNT14, H2AB3, GJB3, CCNO, NELFCD, GPRIN1,
MANEAL, ARHGEF16, HMGB2P1, CDC20, ATAD3A, MT1JP, LY6K, FAM43B, CAMSAP3, TRAIP, WFDC2, LRRN4, ATAD3B, E2F1, C19orf48P, AC007325.4, TRIML1, PHF21B, NMU, SFN, ITPKA, MT1E, ATOH7, CCT5, TP73,
ADRM1, USP43, CLPSL2, RASGEF1C, PAFAH1B3, NEUROG2, HSD11B2, CHMP1A, COPS3, SERPINA6, POC1A, H2AX, RP11-96J19.1, FAHD2B, TERT, KRT18, BEGAIN, SPINT2, ROPN1L, PDZD4, LHX1, IDH3B, RP11-216M21.4, TINAG, HENMT1,
MATN4, ZNF593, NETO1, APOBEC3B, ZBED10P, PQBP1, GAD1, UCN2, SYP, GSS, HES6, STRA13, AHCY, TRIP13, RP11-231P20.5, NUP93, PPP1CA, CA10, RBFA, OTX1, ID1, BCL2L12, MT2A, WRAP53, RP11-496I2.5,
TIGD3, BRMS1, CLPTM1L, AUNIP, CDCA5, AP1M2, EIF6, KIRREL2, FAM81A, PUF60, RAP1GAP, KISS1R, NOC2L, ADISSP, MRPS15, RPS6KA1, PLEKHG4B, TIMM17B, DLX1, HOXC13, MCM7, MRTO4, SLC25A10, WDR62, NDUFA9,
DMKN, PAX2, MAPK8IP2, PCNA, GRK6, PSMA7, RP5-1073F15.1, ORC1, SDHA, SLCO4A1, NUDT1, POLD2, GNGT1, ACAA2, HACL1, CDC42BPG, RRP1, LY6D, CDC25C, NDUFS3, GLTPD2, DTYMK, SSTR5, CDC45, STK32C,
SEPTIN14P12, OR2B6, DDX19B, ASPNAT, RPL8, CTAGE8, PRPF6, EMC9, SHISA8, DLL3, RBM11, FAM241B, AURKB, MCM2, LBX1, TUBB3, MTFR2, RFC2, SLC48A1, PRKCZ, RP11-381E24.4, EEF1A2, RP13-726E6.2, E2F2, ZIC2,
PHB1, CTSV, NSUN5, RARRES2P6, AC004840.8, CTD-2545M3.6, ACD, RP11-370I10.4, HAPLN2, CYP4F29P, RRP9, AURKAIP1, TRAF4, SAC3D1, MCM5, COL26A1, FAF1, TUBA3C, CDCA3, RP3-406C18.2, GPKOW, C19orf33, RP4-800M22.1, PAQR4, RP11-811I15.1,
RP11-725G5.3, HMSD, CENPV, GPR3, ISYNA1, KLRC3, IL22RA1, MRGBP, PSRC1, DDX27, GINS2, TUBB8, ERI3, COCH, RIMS3, FAM209A, MT1XP1, HRAS, ENTPD2, TRIM50, MCIDAS, IRX2-DT, GRIN2C, DKKL1, BAIAP2L1,
MTMR8, CATSPERQ, CDK5RAP1, EPHA6, CORT, PKP3, CNFN, KRT32, CENPM, HSPBP1, MRPL37, ADM5, KHDC1L, ELFN1, PTGES2, SLC25A1P1, BRD9, NOP56, RIPK4, MRM3, SHMT1, EIF3I, H2AZP6, NOSIP, XK
